# inner ear receptor cell development

Organism: Danio rerio
Source: ZFIN single-gene phenotypes, by affected structure or process
Aspect: biological process

The process whose specific outcome is the progression of an inner ear receptor cell over time, from its formation to the mature structure. Cell development does not include the steps involved in committing a cell to a specific fate.

Genes whose perturbation gives this phenotype (1):
- pdzd7a (PDZ domain containing 7a): (process quality) AB + MO1-pdzd7a ZDB-PUB-100511-5

Further genes annotated to more specific terms (3):
pcdh15a, ncoa3, myo7aa

Identifier: GO:0060119
Synonyms: inner ear hair cell development
Parent terms: is a neuron development; part of inner ear receptor cell differentiation
Child terms with annotated genes: auditory receptor cell development (2); inner ear receptor cell stereocilium organization (3)
